# PCGF6 (polycomb group ring finger 6)

Organism: Homo sapiens
Source: ChEA3 tissue library, colon
Content: genes co-expressed with the factor in samples of this tissue

Co-expressed genes (300):
UTP18, TRIM37, XPO5, PPAT, NOC3L, NCAPG, ABCE1, POLR1B, SUPT16H, WDR3, SLC39A6, RACGAP1, CDCA4, GMPS, BIRC5, CDC27, ATP6V1E2, UHRF1, TEX10, UBFD1, PBK, WDCP, RRP1B, DDX21, NAA15,
CCT6A, NCAPG2, EXO1, DHX9, EPOP, MCMBP, EXOSC9, WDR43, ZNF286A, SHCBP1, ZNF367, ZNF146, MTHFD2, NCAPD3, NKIRAS1, PTPN11, KIF14, MAK16, WDHD1, ERCC6L, BUB1, NUP160, PHKA1, SMG8, CDC6,
PLK4, HEATR6, POLR3G, MCM10, CDC25A, KIF23, PRC1, MTHFD1L, CKAP5, SOCS7, ARHGAP11A, AHCTF1, LRRC58, MAD2L1, DEPDC1B, RFWD3, RRN3, CCT2, KIF2C, PARP2, DBIL5P, WDR75, GEMIN5, CCT8, AC004381.6,
MCM3, FBXO45, NMD3, ORC1, STIL, RPS6KB1, AADAT, NAA25, TXNRD3, TYW3, CHEK1, DLGAP5, IPO5, KDM1A, KIF11, C4orf46, CBFB, MCM4, SLBP, MCM2, ALKBH8, PFKM, RPA1, PRPF4, RAD23B,
BAZ1B, CDC7, GTF2H3, ABCF2, EIF2S1, METAP2, CSE1L, PUS7, NUP188, AUNIP, CDCA2, FOXK2, CCT4, BUB1B, MIS18A, TMX2P1, HAUS6, RP11-598P20.3, DBF4, ZNF887P, GTF3C4, GTPBP4, CBX2, TOPBP1, INTS2,
CCT7, QSOX2, FZD6, ANLN, NCAPD2, SET, CDK1, ZNF670, SRSF1, XRCC5, NEMP1, NEIL3, RRM1, DCLRE1A, TTC27, CD109, IPO9, BLM, SRRD, PAXIP1, XPO1, MSH2, CCNB3, DCTN4, ETF1,
PGAM5, PGBD1, SGO2, TCP1, LMNB2, DNA2, CBX8, TRAP1, MCM6, IARS1, ANAPC1, SF3B3, CAMSAP1, IPO7, PLD6, NUP133, ELAC2, NUP205, KPNB1, TSSK5P, SMIM13, POLR3H, TMEM64, CLSPN, VIRMA,
TAF5, RBBP8, TRIT1, RFC1, PNO1, WDR36, CDCA7L, XRN2, POLR2B, RSL1D1, CAD, MCIDAS, NKRF, SLC25A32, DDIAS, NUP107, HSF2, GINS1, CKAP2L, TMED8, PSIP1, RP11-155G14.5, EIF3A, C1orf216, KNL1,
PAX9, MCTS2, FANCM, GTSE1, DYNC1LI1, UNG, CEP55, ZMYM1, RUMY3, EXOSC2, CCNE1, CENPF, SUPV3L1, KIF18A, ILF2, GNPDA2, RIOK1, FYTTD1, SPAG5, DDX10, PDS5A, DDX18, STIP1, SMC3, DNMT1,
TSR1, WNT10B, PARP1, ULBP1, CSNK2A1, PFN2, DHX33, KIF4A, ZNF280C, MRM3, POLR1A, DUSP9, EME1, MATR3, AP3M2, MATCAP2, GART, EZH2, FANCD2, DEPDC1, NCAPH, ZFP1, NAT10, TTF1, NUSAP1,
KPNA2, CEP78, FAM234B, NPM3, TIPIN, CKAP2, MINAR1, DHX40, DDX31, RPF2, CDCA5, LDHB, AIRIM, POLR1E, SSRP1, NUP93, ESF1, DTL, NOP14, ATMIN, MRPS23, ZBTB39, ARPP19, CHAF1A, RBM12,
CCSAP, GEMIN4, HBS1L, NPM1, TTK, DHX37, GTF3C3, RNF8, TNPO1, PTPRU, RPL22L1, CDK2, WDR76, RAN, TLCD5, SEH1L, DPY19L1, DNAJC2, SMU1, KLHL23, POLR1F, JAG2, SAPCD2, NUP153, WDR5
